# succinate-semialdehyde dehydrogenase (NADP+) activity

Organism: Aspergillus nidulans FGSC A4
Source: Gene Ontology annotations
Aspect: molecular function
Evidence codes: IEA electronic annotation

Catalysis of the reaction: succinate semialdehyde + NADP+ + H2O = succinate + NADPH + 2 H+.

Genes annotated directly (1):
- ANIA_03829 (NAD-dependent succinate-semialdehyde dehydrogenase): enables, IEA

Identifier: GO:0036243
Parent terms: is a succinate-semialdehyde dehydrogenase [NAD(P)+] activity; is a aldehyde dehydrogenase (NADP+) activity
